Organism: Homo sapiens
Source: Enrichr library Tabula Sapiens
Set type: marker genes of a cell type
Resource: https://tabula-sapiens-portal.ds.czbiohub.org/

Genes (100):
AIF1, APOE, ATP5F1E, B2M, C1QA, C1QB, C1QC, CCL3, CCL4, CCL4L2, CD163, CD5L, CD74, CST3, CTSB, CTSS, CYBA, EEF1A1, FCER1G, FOS, FTH1, FTL, GLUL, GPX1, HLA-B,
HLA-DPA1, HLA-DRA, HMOX1, HSP90AA1, ITM2B, MT-ATP6, MT-CO1, MT-CO2, MT-CO3, MT-CYB, MT-ND1, MT-ND2, MT-ND3, MT-ND4, MT-ND5, NFKBIA, OAZ1, PFN1, PTMA, RPL11, RPL12, RPL13A, RPL18, RPL18A, RPL19,
RPL21, RPL27A, RPL28, RPL29, RPL3, RPL30, RPL32, RPL34, RPL36, RPL37, RPL37A, RPL39, RPL41, RPL7A, RPL8, RPLP1, RPLP2, RPS11, RPS13, RPS14, RPS15, RPS15A, RPS16, RPS18, RPS19,
RPS2, RPS21, RPS23, RPS24, RPS27, RPS27A, RPS28, RPS29, RPS3, RPS3A, RPS6, RPS8, RPS9, S100A9, SELENOP, SERF2, SLC40A1, SRGN, TMSB10, TMSB4X, TPT1, TYROBP, UBA52, VCAM1, YBX1

Gene list: Spleen-macrophage
